GO term: homeostasis of number of cells
Species: Canis lupus familiaris
Database: Gene Ontology annotations
Description: Any biological process involved in the maintenance of the steady-state number of cells within a population of cells.
Identifier: GO:0048872
Synonyms: cell population homeostasis; homeostasis of cell number
Parent terms: is a multicellular organismal-level homeostasis
Child terms with annotated genes: leukocyte homeostasis (21); myeloid cell homeostasis (50); intestinal stem cell homeostasis (3); homeostasis of number of cells within a tissue (3); host-mediated modulation of intestinal microbiota composition (6); hematopoietic stem cell homeostasis (2)
Aspect: biological process
Evidence codes: IEA electronic annotation

Genes annotated directly (1):
- VPS54 (VPS54 subunit of GARP complex): involved in, IEA

Further genes annotated to more specific terms (78):
A0A8I3P9J1 ABCB10 AHSP ALAS1 ALAS2 ANXA1 CARD9 CASP3 CDIN1 CDK5RAP3 CEBPG CX3CR1 DMTN DOCK10 EPAS1 EPO FADD FAS FLVCR1 FOXN1 G6PD GAPT GATA1 GPR15LG GPR183
HBA HBB HBM HCLS1 HMGB1 HMOX1 HSPA9 IL6 JAK2 KCNQ1 KIT KLF1 KMT2E LOC100855634 LOC485255 LOC609402 LPCAT3 LRRC19 MED1 MFHAS1 MIMS2 MPIG6B NAPEPLD NEMP1 NFKBIZ
NLRP6 NOTCH1 PLA2G10 PPP2CA PPP2R3C RACGAP1 RCOR1 SH2B3 SIT1 SIVA1 SLC1A5 SLC25A38 SLC25A40 SMIM1 SOX9 ST6GALNAC1 TNFRSF13B TNFSF13 TNFSF13B TRAF3IP2 TSPO2 UBA5 UBAP2 WDR37 XKR8
ZBTB7A ZFPM1 ZNHIT1
